# stress

Organism: Homo sapiens
Source: Harmonizome dataset GeneRIF Biological Term Annotations
Set type: biological term
Association: gene-biological term associations from literature-supported statements describing functions of genes
Measurement: association by literature curation

Genes (1783):
MYLK MICB ATAD5 NFAT5 CLN3 PQBP1 KISS1 SLC8A1 TNNI3K PBX1 MIR630 NOL3 ZC3H12A SREBF1 TAOK2 STARD4 RBM42 FADD GPC3 POLG HIGD1A PFN1 HLA-DQA1 PARL PLAGL1
CLDN2 PRKN IDO1 SELP SDHC BARD1 RIPK1 SECISBP2 UBXN11 ALDH3A1 HEY2 VDR MICAL2 NGF PTGES ECE1 RALA AGER CDKN1A RPL5 RHPN2 PPP2R1A PLA2G7 RPS27A CAMP
SMPD2 PRDX6 MTOR YBX1 TPSAB1 EEF2K FAF1 TESK1 BIRC2 SDC4 DCLRE1C XPC SENP2 IGFBP1 ITGA3 FTH1 HCRT GPR55 ERO1B IRS2 PCBP2 APOD ZFAND2A TOP1 DNAJB4
IER3 EIF4EBP1 CTF1 KRT14 KL CARHSP1 PRODH XBP1 CINP MAP3K3 ITGA2 ANGPT2 DDX3X FKBP5 MAEL ITGAM LAMA3 GDF2 HSPA5 PRL MDM2 ANXA6 PDLIM4 CDK14 ACSS2
SETD7 PKM SCP2 PTPN3 PHB1 AKAP9 TTN DOCK2 NOP53 PRDX2 PTGS2 MPRIP ATXN1 KCNJ6 MVP CAPRIN1 KLK1 ORC2 SLC6A8 MIR27A KEAP1 ATG4D IL1B POPDC1 MFN2
USP42 ZNHIT1 ATP6V0D2 MAPKAP1 UBE2I PTPN1 CD28 YBX3 RND3 VWF SNAI1 MAP3K7 GBF1 ACTB TGFBI APOB CRTC2 ING1 HTR1B HIKESHI ESAM FLI1 EIF3A SP3 CCN4
GOSR1 DCP1A IFNAR1 THRAP3 FOXJ1 SUMO1 MAPK8IP3 EPM2A RPS25 SUMO3 NME1 GPX7 IL23A BAG3 BAG1 MAPK8IP1 LPP HSF2 MYOC ST6GAL1 GRK4 ESR2 ADRB1 EPHX2 NAA10
EIF2A AOC3 CHKA OXSR1 CFLAR BCL2L11 GFER NQO1 ACADVL ELF2 HSP90AA1 MMP9 ITGA5 SPRED1 PIK3R3 MBD4 CAMK1 TNC LPA CPEB1 NCF1C MIR27B RAD18 SNCA DDB1
IRS1 CYP2C8 KPNA2 AIFM1 MPO MIR145 SMURF1 APOBEC3C MIR24-1 AFAP1 CDK1 ADRA2C IGFBP2 BAD BFAR KANK1 HTN3 STAT5B STMN1 MIR30C2 KMT2A MAP3K8 CHI3L1 SRSF10 KRT18
CDK9 GCLC HACE1 PFKFB3 CYP11B1 RANBP2 SLC12A1 HK3 PDIA2 ERBB2 MMP7 SELL UCHL1 PPM1D MIR22 PCNA CDK2 KCNQ1 FTMT RPA2 STIM1 PIK3CG IKBKG MAP3K11 NAPRT
PIDD1 DNAJB2 TMEM161A CD163 AGR2 PSIP1 ADRB3 BIRC5 CCND1 CXCL8 PLA2G6 ANG TP73 LIG3 MTF1 TCF19 NDRG2 CPT1C GAA GPSM1 P2RX7 G3BP2 CDC7 MAP2K1 IL1RN
SLC4A1 LEF1 IKBKB NEIL2 MTRNR2L4 GRB2 DICER1 SLC6A6 SBDS SLBP ENC1 XRCC1 MIR92A1 ITGAL SDHD ABCG1 WEE1 NTS NOTCH1 THBS1 GPR3 PSEN2 RECQL4 JUND DCLRE1B
PSD3 CPE CRYZ CXCL12 PRDX5 CCNL1 TERF2 ITPKC PTGS1 CYP2E1 STIP1 MIR100 HAX1 GTF2B HNRNPD FASN NET1 SOAT1 TSC2 NEIL1 BHMT FOXO3 HSPH1 ROMO1 UTRN
CDC14B KDR HPSE PTPN6 CYP27A1 ENPP2 SLC6A3 RCAN1 MME SERPINI1 OGT CDK4 DIO2 KLF9 MMP3 KPNA1 FGF19 MPV17 BAP1 PLCB1 NUP214 MAOA NEB TDP1 CAPZA1
NCF2 CARTPT POU5F1 TMTC2 TRIM13 IGF1R MTRNR2L10 BCL2A1 PLD2 CLSPN ATF4 CA9 FFAR3 DDB2 MMP13 IGF2BP2 MYC BID TP53I3 NCAM1 RAP1GDS1 NR1I2 TIGAR BIK IER5
ALDH1A1 RPL26 SRSF3 APOA1 PRKAB1 ABL1 MSR1 ROCK1 RNASEL ADORA2A HSPA2 TUT1 PPP1CB MTRNR2L1 SHPRH MTM1 TGFB1 ATG16L1 TRPC3 TIMP1 HRK MMACHC TONSL CHRM2 SLC14A1
IAPP PARD6A MC2R ADCYAP1R1 ADAR CIDEC EXO1 FASTK CAV1 HLA-G EGR1 NPPB PRKACA SLC4A2 CTNNB1 MIR126 MEN1 PLK1 CDX1 TXN2 APC GRINA P2RX4 GRN DKK1
TMEM208 ESR1 TOB1 SQSTM1 SLC13A3 PTPN11 SIRT2 SLC5A1 MIR663A IL12A MC1R EEF1E1 CLDN3 GSTM2 IRF1 ITGB3 HNRNPU RYR2 F11R NR1D2 LEPR SYNPO BMF POLD1 BSCL2
SFTPC TBXA2R ATP13A2 MS4A2 KAT5 PRKCA TWIST1 ENTPD5 TOMM40 CCDC6 BIRC3 MAFA MISP PPARG UBE2V2 FAP BNIP3 POR PRKAA2 TLR4 PARP1 ADRA2A BLVRA SPAG5 PDCD5
LCMT2 F10 MAPT TDRD3 RBM4 STK38 ATP2A3 VASP MIR93 OAZ1 RNH1 TFPI2 EIF2AK4 LEPQTL1 WTIP LRRC39 ZNF420 AVP REL CFL1 FAS HNF1A CFTR DRAM1 PON1
OPRL1 INS CNDP2 IL10 CD36 GH1 PTAFR IL2RA DHCR24 AKT1 FANCD2 CALD1 APOE AHSG BDKRB2 DEGS1 RUNX1 SLC9A5 TRPC6 PPIB C5 RET BBC3 IGF2 TFPI
GLRX2 HTT CDKN2A TNFRSF1B ATRX MTRNR2L3 IL15 KCNJ11 MAPK3 LIPC SRC CST3 CFH AHR GPX1 MGAT5 ERCC6 MTRNR2L7 CRHR2 SLC26A4 SUMO2 RHOA DNAJB6 CHGB LGALS1
BCL11B GABRA6 RPL19 TRIM63 GCLM VIPR1 HDAC6 MYL2 ATG7 TRPS1 CASP3 TNFSF10 FOS ISCU XRCC5 MTHFR TPH1 INSR SGK1 PRKD1 BRIP1 APBA1 OLR1 CMA1 TGFB2
CYP24A1 RHO FURIN ATR TGFBR2 UBE2J1 PDLIM1 CDNF S100A12 BTRC FSCN1 GNRH1 MAPK9 EIF2AK2 IDH3B APLN GNAQ HNF4A STAR PAEP SOCS3 IFNAR2 TLR9 KAT7 TMTC3
FOXM1 HSPB1 FASLG RAD9A ANGPT1 GJA5 TMEM74 ATXN2L XRN2 PRKRA SND1 SUV39H1 NFATC1 TCF3 TTPA SIGMAR1 SPARC NR3C2 TFAP2A TLR2 GHRL RAC1 DPP4 ARRB1 PRDX4
RTKN RHBDD2 NTSR1 ST8SIA1 ANGPTL4 INO80 MTRNR2L5 OXR1 CXCR1 IL12B NCOA1 SLC25A27 FOXL2 ITGB1 MIR101-1 DROSHA MCM10 NUCB2 SPRR3 PTH1R HNRNPK TRAF4 ASS1 EGF GAL
SPTLC1 FOXC2 AR HRAS PTPRB ORM1 CYP1A2 CRYAB TRIB3 IL13 ANAPC11 EIF4ENIF1 KLF11 APEX1 XPO1 STARD5 KCNH2 MTRNR2L2 DYSF MUS81 HDAC3 EPO HEBP2 PGRMC1 EZH2
ADAM9 PRKAA1 ELK1 NFIC TAF6 EIF4EBP2 TPM1 REST TPM4 SERPINE1 MBNL1 SCAMP5 CYLD EPAS1 ADIPOQ MIR221 CDK5 MT1A PLCG1 MAP3K4 PAWR BCR ADCYAP1 RAD9B MYLK3
TYMP GLRX NACA TNFRSF10B ATM DERL1 NAT1 NFE2L2 GFPT2 PRKCZ ASNS RARA LAMTOR5 WRN MELK CLU ADIPOR2 SIRT6 SHC1 DAO AKR1B1 CTSL MAP2K7 MMP8 ADRB2
XRCC6 RACK1 GOLM1 EIF2AK3 EWSR1 HAS3 MUC5AC GNLY CASC3 WDR3 APP ITGA2B STAT6 SOD1 STARD13 RB1 DNAJB11 IFNA1 RND2 GADD45A MUTYH S100B CCL5 UPF1 MT3
TOPBP1 CPT1A COPS5 DUSP12 MIR34A PPP2R2C CXCR2 GAPDH EEF1A2 PIP4K2A SP1 STYXL1 XAF1 CASP9 HDAC1 ANXA5 ITPR1 WARS1 CDT1 PRMT1 PEA15 PLK4 RNF8 CDK6 SLC1A1
FUS PRPF19 OGFOD1 NUP88 NF1 ERCC8 BDKRB1 SERPINA2 SELENOS CREBZF DUSP6 OPRK1 ADGRL3 TFAP2C TP53BP1 FTO ADRA2B PPP1R12A PML NUP98 TLR3 NSMCE2 SPRY2 DEFB103B NHEJ1
SPATA12 PCK2 AGAP1 IDH1 BRCA1 ALDH3A2 DISC1 SOD3 GPX4 APOH STUB1 PALLD ARID1B RAD51 PMCH ADA ZMAT3 FBXW5 CERT1 RELA TSC22D3 TAGLN CDH1 PAOX NFE2
GDE1 FFAR2 UNG CD38 LSM14A CSK GSK3B PGAM2 DRD4 CDKN1C SLC11A2 TYRP1 POLD3 SGF29 PKD1 P2RY1 ACHE CHGA FOXO1 TAL1 ARMS2 PVALB HFE AKR1A1 IL6ST
RPTOR PRKCE SLC6A9 PDE5A KLF15 BRD7 PTPA SLC2A4 SREBF2 CPA1 FMR1 TTK MMP1 F2R GTF2I KITLG AQP1 MFF NPSR1 CRHR1 MAP3K20 XDH TBL2 F13A1 RRBP1
NOX4 RAN SET GSS PIM1 TSPO KRT8 TMX1 CDIP1 MAPK8 TXNIP BAG6 RPS6KB1 PDGFRB MX1 CACNA1C ARHGEF6 PTGDS DDIT4 HSP90AA2P CEBPB FGFR3 PDCD10 ROCK2 RGS2
HYOU1 MAP3K5 ATOX1 HLA-DRB1 IL24 IGF2R ARHGEF5 AGO2 SAA1 RASSF1 FBH1 IFI16 AURKA AGT EIF4G1 PMAIP1 HYAL2 ELN CCAR1 MT2A GSTP1 KPNA6 FIBP MSRA VCL
REG3A MIR146A ULK1 STK35 CDC25C HAS2 CD34 IL1RAP CX3CL1 VCAM1 TIAL1 FABP1 SMAD1 ABL2 SHH SIAH1 DCN CYP1B1 ABCA4 ERP44 PAX3 BRAF SMAD3 HEY1 MGAT4A
TOR1A KCNMA1 PLAGL2 CSNK2A1 CREM ABCA1 MMS22L CNBP ALAD S100A1 NEDD8 KAT6A MIRLET7B IL17A TJP1 LYRM4 GBA1 SFTPA2 MIR21 SELPLG CREB3L2 APTX CTSK CREB3L1 SCN5A
TXNRD1 GPR37 ARHGEF1 MIRLET7A1 HERPUD1 CHRM1 MAP3K14 TREM1 BECN1 SMAD7 LDB3 NOX1 SLC22A12 FBXO32 PRKCD RRAD TMTC1 SLU7 CLPB MTNR1A LTBP2 PECAM1 SENP1 G6PD PYCR1
CTTN NOX5 EIF3G CHRNA5 IL1A MB TRPA1 CAST XIAP MSRB1 SERPINA12 GJA1 S100A6 KRT19 CELF1 KCNB1 HYPK RPS3 TF ARHGAP18 SIRT1 EIF1AD MARS1 STK11 FGF18
NLRP3 CD44 NFX1 CRH SPHK1 FHIT PRKDC TFAM SESN2 ATP6V0D1 TTR SIN3B FH PPME1 VASH1 NCK2 FUT3 SFTPA1 TLR8 ASF1A XYLT1 TOP2A IGF1 IL2 NUP62
EDN1 PRDX3 MSRB3 GJB3 FZR1 MAPK12 COQ10A LCN2 MIR23B FHOD1 REG1A STAT3 RNF41 MAPK11 MICA AQP4 CD151 TPR MRE11 ICAM2 BACE1 MMP2 HSPA6 MYH11 PPARD
BRMS1 COL1A1 SERPINF1 SFTPD EIF5A HP HLA-B SORD E2F6 LMNB1 GGT1 PPP2R2B SLC38A2 CCKBR AKIP1 DUSP13B EDIL3 ORAI1 PINK1 HSPB2 ACTN4 SMAD5 MCFD2 ITGB5 MIR24-2
CYBA LMX1A PON3 FGF21 HMOX1 CASP4 GPR6 ARL4A OGG1 RPS19 VCP MT-ND3 ADORA2B ATF3 PROC GPX3 MICAL1 EIF4E PPP2CA GAMT RNF4 TFG POLB CYBB S100A8
S100A4 ALB TARDBP STK39 BMP2 SH3KBP1 GPX8 CALM1 ABCG2 MAP2K5 KRAS LPL CYGB TACR1 ICAM1 SRF FLT1 SEMA4A SERPINA1 MYH9 UCN3 SPATS2L CDC25B MIR1291 ILK
ACTN1 PCYT2 SEL1L TDP2 STK4 HSPA4 GABPA UBB STX4 H2AX ATF2 DBNL STN1 TNPO1 CD4 WWOX PANX1 EPHX1 TP63 FOXP3 ARF4 CTC1 NOS2 COL12A1 SOD2
NR4A1 JMY GPI TAC1 SUPT20H JAK1 HTR3A ADAMTS13 SELENON MTRNR2L9 CLDN4 GNAI3 ERCC2 OXTR PALB2 DLX5 GMEB1 COL3A1 PREP CERS6 USP28 CDKN1B MSH3 EIF2S1 LPIN1
MKNK1 HSPA8 FGF2 WNK1 USF2 ATF1 TNNI2 SLC25A13 LRRK2 ARHGEF12 DDC NPPA PGR E2F1 SVIL HGF ARHGAP21 DCLRE1A JAG1 PBRM1 FOXJ2 RPA1 TRIAP1 IL6 APPL1
SMPX PLAU FOXO4 SENP3 CYP1A1 KLRK1 VIP GOLGA3 LMAN1 RAD52 PABPC1 ABRA DAPK1 ERN1 RHOD TMBIM6 CDKN2B ARHGAP1 S100P HSPA9 SELENOP TRIM28 GNB3 NUPR1 THG1L
FEM1B UBE2A TIMP2 PSMB5 CNN3 ABCC1 CCL21 SLC12A5 LMNA HTATIP2 CCL20 IL11 SORL1 SMG8 ILRUN OCLN MYB RICTOR SORT1 AURKB PAK1 MECOM NUAK2 NNAT TIMELESS
CXCL14 FBXO31 DIAPH3 MIR200A VEGFA ELP1 LEP OPRM1 SRI SERPINA6 PRDX1 TIPIN MAPKAPK3 HLA-E NOS3 CDK5RAP3 RDX NFKB1 CCDC88C PAN3 SCARA3 SEC62 ETS1 OSCAR APOBEC3G
CD247 PTEN RECQL5 CD40LG KHDRBS1 SESN1 BMP4 CAT MSRB2 CAPN2 DHRS2 APBB1 SLC6A4 FBXW7 LUCAT1 ARF6 ECT2 LTA DSG1 CCL2 OXT EZR WDR62 DNAJA3 USF1
BMP1 CRP IRGM ATXN3 ACTA2 ALDH3B1 POMC ACE CLIC4 TXN TRIM29 THBD HPX TSPAN12 EP300 DYNLT1 PTGIS RPS14 HTRA2 ITGB2 FOLH1 UGT1A1 NDUFA1 DNMT1 NCOA4
ZRANB3 DCT DCD CCNK BSG TNFRSF1A UCP3 NOS1 SLC1A4 MMP14 MIF SAMD9 DBH NR3C1 CCNB1 CP GNA13 TRPM7 GAB1 BRINP1 TNFRSF11B VIM TRPV4 SLC2A3 NEK1
ITPR2 CRHBP AKR1B10 NFYA GJA4 VRK2 CHEK1 GSTA4 CALR ADM2 NXNL1 POU2F1 TRIP6 MC4R GSDME LDLR CBLB A2M FMO1 WDR26 DEFB4A MIR195 MAN2C1 PTK2 LONP1
SMG1 MSX2 MSH6 CRELD2 WFS1 HOXB13 PPARGC1A MAP2K4 TEK AMY1A SERPINB4 PLAT HK1 IL18 ANKRD2 CAMKK2 L3MBTL1 DGKE NGB TRAF2 PGK1 F3 CNR1 NEWENTRY BMI1
PAFAH2 NR0B2 HNRNPA1 MCL1 MIR23A MEFV CREB1 ATXN7 NCF1 EDNRA ID2 FXN CD274 IQGAP1 GSTM1 TRDMT1 ERCC3 MAPK1 CIITA PRNP HTR2C CRYAA SNW1 FN1 NCK1
TH ENO1 MLH1 ILF3 BDNF WNT1 CEBPA F8 TES MTDH PABPN1 CTNND1 HBB BAX RPL11 DUSP8 SFPQ AAAS KLF4 PRKCB PSEN1 MTRNR2L8 TPH2 CYP2A6 SLC22A13
NPTX2 ITGAX RND1 SIVA1 ALOX15 CAMK2G RAF1 SELE DAB2IP WNT5A CA8 GPR12 LDHA HMOX2 CTH ATP2A1 ITGAV MIR222 ATF5 EDNRB SNCG SLC1A2 TXNDC12 S100A9 S100A10
PPP1R13L BACH1 UCN2 RBX1 PSMD10 SIK2 HBEGF CYB5R3 MGST1 TNF MAP2K2 KRT5 ERO1A CTSB ARL6IP5 SMPD4 PDIA3 RUNX2 PIN1 VIPR2 MYCN LCK HSPD1 KRIT1 RPE65
C1QBP FANCA ADRA1A KLF2 UBE2N INSIG1 CBR3 E2F4 RABIF PAX6 JAK2 FGF17 GNA12 DKK3 NOTCH4 MIR141 CABIN1 PTGER4 WNT3A SRPK1 TIMP3 PDYN FOXA2 SLC6A18 FOSB
RAD17 NTRK3 HMGB1 BCL2 CCNE1 VNN1 CXCR3 FOXA1 PARK7 CETP VAV1 HSF1 GSR RAP1GAP SPP1 FADS1 ZYX HDAC5 CASP8 SYVN1 CDK5R2 PDZK1IP1 RXRA HSPA1A JUN
PPARA RAB27A ERRFI1 AIRE CREB3 IGF2BP1 ITGA4 SIRT3 AXIN1 TRPM2 SCARB1 UBA1 ATF6 TSC1 MUC1 DLG1 KIT GDF15 SLC16A2 CASP2 GSTM5 RPS6KA3 BCL2L1 FGF8 AQP5
SYNE1 HDAC2 RDH12 VAPB CTCF DRD2 IL6R ELAVL1 P2RY6 HBA1 RPRM HIPK2 PEPD CD59 MAPK14 PIAS4 CCR5 NPM1 PDZD2 TXNRD2 ALOX12 ALDH2 TWNK HIF1A G3BP1
NAMPT FYN MIR144 GPT2 NUCLEOLIN SMPD1 CDC42EP2 SLC16A4 GPER1 ENG TBX20 CHUK MSH2 MTRNR2L6 BRSK2 PON2 HSD17B10 MAP2K6 TRPV1 OLA1 UFD1 DEPTOR SLC2A1 COMT ZBTB33
SLC12A2 TGFB3 DAXX BLM RGS16 APOA4 NRF1 UBIAD1 ALDH7A1 LOXL1 RHOB SDC1 HBE1 P2RX1 MEF2A EIF2AK1 PRKG1 CHRNA4 GP1BA PPP1R15A BCHE CAPNS1 PGM1 BRD1 PRIMPOL
SUMO4 ASF1B PIK3CA CCAR2 NPY EGFR NFKBIA BANP KLF10 SCD CCN2 CUL9 STEAP1 GLO1 DNAJC3 PF4 NR5A1 ELANE SIRT7 CLOCK TERT KDELR1 MDM4 PPT1 ADM
ELP3 F13B NDRG1 DNM1L CKB INSC TAF15 BTK ARG1 OTC MYBBP1A PTPRC CYB561 RTN4 HAS1 HAMP ATP2A2 MANF DELEC1 PLA2G2A C6orf120 USP7 TRAP1 MAPK7 TGM2
ADAM17 MSN GSTT1 NUDT1 CHRNA7 PPIA TARBP2 RIPK2 RAPGEF3 NFE2L1 ANXA2 TP53 TK2 RIT1 ERGIC2 FTL PIK3C3 ETFA CACUL1 TNPO2 PER2 UCP2 ACE2 CD53 NCOA6
VHL IFNG HTR1A AGRP MYO5A BPTF ANGPTL2 DDIT3 RETN TIPE1 AGTR1 FBLN5 SRD5A2 GP6 MUC5B HSP90B1 DYRK3 PLK3 TNFSF11 PLAUR CTNNAL1 HMGCR MICU1 MRPL23 ACSL3
TIA1 LGALS13 UPB1 CHFR DNAJC10 ATXN2 DUSP1 DES
